GO0090398 cellular senescence
Homo sapiens, miEAA, miRWalk GO mature

microRNAs (86):
- hsa-miR-520h
- hsa-miR-423-5p
- hsa-miR-101-3p
- hsa-miR-192-5p
- hsa-miR-335-5p
- hsa-miR-124-3p
- hsa-miR-26b-5p
- hsa-miR-15b-5p
- hsa-miR-18a-3p
- hsa-miR-519d-3p
- hsa-miR-92a-3p
- hsa-miR-17-5p
- hsa-miR-21-5p
- hsa-miR-128-3p
- hsa-miR-28-5p
- hsa-miR-106a-5p
- hsa-miR-484
- hsa-miR-222-3p
- hsa-let-7g-5p
- hsa-miR-30c-5p
- hsa-miR-372-3p
- hsa-miR-96-5p
- hsa-miR-423-3p
- hsa-miR-654-3p
- hsa-miR-520b-3p
- hsa-miR-10b-5p
- hsa-miR-125a-5p
- hsa-miR-208a-3p
- hsa-miR-1260b
- hsa-miR-106b-5p
- hsa-miR-122-5p
- hsa-miR-615-3p
- hsa-miR-93-5p
- hsa-miR-363-3p
- hsa-miR-519a-3p
- hsa-miR-9-5p
- hsa-miR-378a-3p
- hsa-miR-16-5p
- hsa-miR-503-5p
- hsa-miR-215-5p
- hsa-miR-298
- hsa-miR-149-5p
- hsa-miR-455-3p
- hsa-miR-942-5p
- hsa-miR-296-3p
- hsa-miR-639
- hsa-miR-299-5p
- hsa-miR-20a-5p
- hsa-miR-98-5p
- hsa-miR-145-5p
- hsa-miR-519e-3p
- hsa-miR-657
- hsa-miR-497-5p
- hsa-miR-208b-3p
- hsa-miR-572
- hsa-miR-24-3p
- hsa-miR-302a-3p
- hsa-miR-515-3p
- hsa-miR-146a-5p
- hsa-miR-146b-5p
- hsa-miR-143-3p
- hsa-miR-744-5p
- hsa-miR-519c-3p
- hsa-miR-766-3p
- hsa-miR-1-3p
- hsa-miR-20b-5p
- hsa-miR-132-3p
- hsa-miR-1229-3p
- hsa-let-7a-5p
- hsa-miR-505-5p
- hsa-miR-155-5p
- hsa-miR-320a-3p
- hsa-miR-103a-3p
- hsa-miR-331-3p
- hsa-miR-424-5p
- hsa-miR-181d-5p
- hsa-miR-182-5p
- hsa-miR-125b-5p
- hsa-miR-93-3p
- hsa-miR-34a-5p
- hsa-miR-519b-3p
- hsa-miR-345-5p
- hsa-let-7f-5p
- hsa-miR-181a-5p
- hsa-miR-324-3p
- hsa-miR-520a-3p
